Organism: Drosophila melanogaster
Source: FlyEnrichr library GO Biological Process GeneRIF
Set type: genes linked to the term through PubMed papers that mention both

Genes (12):
Actbeta, babo, daw, dpp, fuss, gbb, GluRIIA, GluRIIB, Inx2, Mad, put, sax

Set: activin receptor signaling pathway (GO:0032924)
